CEBPA (CCAAT enhancer binding protein alpha)
Homo sapiens, ChEA3 tissue library, skin

Content: genes co-expressed with the factor in samples of this tissue

Co-expressed genes (300):
DEGS2 ZBTB7B GGT6 DMKN CYP4F22 CASZ1 HS3ST6 EFNA3 EVPL KCNK7 IFFO2 HIP1R HR SPTBN2 RAPGEFL1 PLA2G4F TINCR TRIM29 PKP1 ZNF750 IL34 EPHB3 TMPRSS13 PSAPL1 BSPRY
CDC42BPG ASPRV1 SACK1G EPHB6 BICDL1 CALML5 BNIPL RXRA RDH12 IMPA2 KLC3 GRHL3 CAMSAP3 RALGDS PKP3 TMEM79 LGALS7B KRT80 NKPD1 EPS8L1 LYPD3 NOD2 KLK11 ARHGEF37 MAB21L4
PPL SBSN PPFIA3 ARHGEF10L PLA2G4B LY6D CELSR2 JUP B4GALNT3 GPRIN2 SLC46A2 KRT78 LCE1C NOTCH3 DUOX1 DNASE1L2 BICD2 FGFR3 TENT5B ZBTB7C TMEM184A FOXN1 KLF4 JUNB DGAT2
RASAL1 IL22RA1 ARHGEF4 MYH14 CRYBG2 LCE2B CRY2 BICDL2 NBEAL2 GRHL1 ALDH3B2 RAB40C SH3GLB2 ANO9 GRAMD4 ALOXE3 LTB4R2 IL17RC NDRG2 PIM1 RNF225 ANKRD35 CERS4 RHOV KRT10
PPP1R13L SYTL1 CERS3 PER1 CST6 PIM3 WFDC5 IL20RA SERPINA12 TSNARE1 SULT2B1 LIPM PLEKHN1 LAD1 PLA2G2F PHYHIP ATG9B C15orf62 IL36R DUOXA1 SLC37A2 PTK6 TACC2 LLGL2 VIPR1
SCNN1B RP11-98L5.5 ARHGAP27 MAPK13 RASSF5 GPT C6orf132 TM7SF2 BAIAP2 PYDC1 RORC PPP2R2C PLA2G4E TGM5 ULK3 IL17RE THEM5 NECTIN4 CALCOCO1 NIPAL4 CLTB CLDN1 KIFC2 DEGS1 SLURP1
TREX2 NEU2 MYCL INAVA ANXA9 MAP3K6 ABLIM2 VPS51 ASPG ANO8 ACER1 SPSB3 JMJD7-PLA2G4B MFSD2A XKRX RBBP8NL CHP2 PGLYRP3 FCGBP OVOL1 PAK6 CH507-42P11.8 CDSN ALDH3A2 KCTD15
IPPK SACK1C SEMA4A CA12 SEPTIN5 PDZD2 CD207 IRX3 ETS2 SACK1F ANKRD22 SDR16C5 TOM1L2 ARHGAP40 HOPX ESRP2 THBD EPHX3 PHLDB3 CALML3 KREMEN1 PARD6G GRB7 AC138647.1 KRTDAP
KCNJ18 WNT4 CCDC120 EPN2 TNFRSF18 POF1B LCN6 ACAP3 CWH43 LCE1D LCE1A RP11-599B13.9 C2CD4D ITPKC ESPN SLC5A1 ALOX12B TXNIP SDR9C7 RARG NGEF TMEM86A ATP6V1C2 PSORS1C2 IL37
ATG16L2 ADAP2 KRT1 HEBP2 KLK8 PLEKHG5 TLE3 LFNG BRD1 RNF39 TGM1 ALDH2 ADGRF4 WNT3A IL36RN SLC27A4 ACAD9 OTUB2 IRX4 SP6 LGALS7 KLF13 TEF LCE2D FLVCR2
LORICRIN PNPLA7 TOLLIP DSP PNRC1 SLC22A23 HSD11B2 GSDMA KIF13B POU2F3 DACT2 ARHGEF5 DGCR2 LSP1 BDH1 SMPD3 EFNA1 GATA3 TPPP3 MNMIP1 SLC10A6 AC007325.2 CYSRT1 GPR157 GULOP
NOP53 EGLN3 RPL7AP64 COXFA4L2 AZGP1 DLX3 SPINT1 CYP4F12 NLRX1 PARD3 SPTSSB ALS2CL LGALSL CFD GJB4 TPPP SDCBP2 LYNX1 KRT23 SACK1H CARMIL3 RHOB AMN IL1R2 CSRNP1
